Organism: Homo sapiens
Source: Harmonizome dataset HMDB Metabolites of Enzymes
Set type: metabolite
Association: protein-metabolite associations by manual literature curation
Measurement: association by literature curation

Genes (34):
APOA1, APOA4, APOA5, APOB, APOC3, APOE, CD36, CEL, CES1, CETP, CPT1A, CPT1B, CPT2, DGAT1, DGAT2, LIPA, LIPC, LIPE, LIPF, LIPG, LPL, MGLL, MOGAT1, MOGAT2, MOGAT3,
MTTP, P4HB, PLB1, PNLIP, PNLIPRP1, PNLIPRP2, PNPLA3, PNPLA4, SLC27A1

Gene set: TG(18:1(9Z)/18:4(6Z,9Z,12Z,15Z)/20:4(8Z,11Z,14Z,17Z))
Link: http://www.hmdb.ca/metabolites/HMDB50196
